# positive regulation of mammary stem cell proliferation

Organism: Sus scrofa
Source: Gene Ontology annotations
Aspect: biological process
Evidence codes: IEA electronic annotation

Any process that activates or increases the frequency, rate or extent of mammary stem cell proliferation.

Genes annotated directly (1):
- LBH (LBH regulator of Wnt signaling pathway): involved in, IEA

Identifier: GO:2000103
Parent terms: is a positive regulation of cell population proliferation; is a positive regulation of developmental process; is a positive regulation of multicellular organismal process; is a regulation of mammary stem cell proliferation
Regulates: positively regulates mammary stem cell proliferation
